# insulin-like growth factor I binding

Organism: Rattus norvegicus
Source: Gene Ontology annotations
Aspect: molecular function
Evidence codes: IBA biological aspect of ancestor; IDA direct assay; IEA electronic annotation; IMP mutant phenotype; IPI physical interaction; ISO sequence orthology; ISS sequence or structural similarity

Binding to insulin-like growth factor I.

Genes annotated directly (13):
- Igfbp6 (insulin-like growth factor binding protein 6): enables, IPI with RGD:70506 PMID:7689963; IBA
- Igfbp2 (insulin-like growth factor binding protein 2): enables, IDA PMID:2538475; IMP PMID:2538475; IBA; IEA; 1 more
- Insr (insulin receptor): enables, ISO
- Itgb4 (integrin subunit beta 4): contributes to, ISS; ISO
- Lrp2 (LDL receptor related protein 2): enables, IDA (has input Igf1; occurs in choroid plexus epithelial cell) PMID:16306401
- Itgb3 (integrin subunit beta 3): contributes to, IEA; ISO
- Itga6 (integrin subunit alpha 6): enables, ISO
- Igfbp1 (insulin-like growth factor binding protein 1): enables, IBA; IEA; ISO
- Igfbp5 (insulin-like growth factor binding protein 5): enables, IBA; IEA; ISO
- Igfbp3 (insulin-like growth factor binding protein 3): enables, IBA; ISO
- Igf1r (insulin-like growth factor 1 receptor): enables, ISO
- Itgav (integrin subunit alpha V): contributes to, IEA; ISO
- Igfbp4 (insulin-like growth factor binding protein 4): enables, IBA

Identifier: GO:0031994
Synonyms: IGF-I binding
Parent terms: is a insulin-like growth factor binding
